# USF2 (part 2 of 4)

Organism: Homo sapiens
Source: Harmonizome dataset ENCODE Transcription Factor Targets
Set type: transcription factor
Association: target gene-transcription factor associations by binding of transcription factor near transcription start site of gene
Measurement: transcription factor DNA-binding by ChIP-seq

upstream transcription factor 2, c-fos interacting. This gene encodes a member of the basic helix-loop-helix leucine zipper family, and can function as a cellular transcription factor. The encoded protein can activate transcription through pyrimidine-rich initiator (Inr) elements and E-box motifs. Two transcript variants encoding distinct isoforms have been identified for this gene. [provided by RefSeq, Jul 2008] (NCBI Entrez Gene Database, 7392)

Genes, continued:
CHD2, PDSS1, LRRC47, MARF1, GPR78, AAGAB, JAG2, EOMES, EPOP, MTERF4, MTUS1, PDE3B, C1QTNF4, PACSIN1, PDLIM1, NUS1, MFSD11, MAOB, ARMCX5-GPRASP2, CLDND1, PHETA1, PARN, GSE1, ALYREF, KRT8,
GSTCD, SCN1B, PDIA4, MIR4521, RNF13, DCAF6, AMPD2, PPP2R5E, RAB3IL1, ALPK1, DDA1, KDM4B, RDH10, AMIGO2, DUSP23, LOC642361, OSBP, ATG12, ESRRA, RERE, IL12RB2, CCR6, H2AC11, BACH2, LRRC57,
MRPL13, DHFR, MAPKAPK2, CZIB, NR2C2AP, RASL10B, MT1DP, APBA2, PSMD8, ERMP1, RPS10, MAPKAPK5-AS1, IL7, ODAM, FGFR2, ADCY5, FCMR, PXDN, MID1IP1, LOC100130238, ATP6V1A, MCF2L-AS1, LYRM1, MIR143, FXYD6-FXYD2,
C3orf18, DNAH14, GAPT, PNPLA8, GPR88, FAM24B, FRY, FTL, NPR3, RANBP2, PRR34, PRADC1, MGST3, RAD21L1, KRTAP4-11, STEEP1, H3C7, CYBA, ABHD15, MAPRE3, CPQ, ATAD1, FAM13C, MTFMT, FAS,
AKT2, RNF115, KIF26B, ANP32B, NOP9, RNF213, CLDN3, ERCC5, LINC00526, FGF18, MAGI2-AS3, NME8, ERC2-IT1, PRDM4, NUP85, CXADR, MOCS3, NXT2, MARCKS, KLF1, REEP2, CREB3L3, ESS2, FBXL8, C5orf52,
CATSPERD, ALDH3B2, ATXN1L, CCDC146, MORN2, RIC8B, CSF2, RNLS, CLEC10A, AKAP8, IL11RA, ATL2, DALRD3, EXOC3, SIK2, PARL, OSBPL2, ATP5F1A, NECTIN1, ARID3B, KLF10, OCEL1, GPBP1L1, LRRC49, FYN,
PEAK3, ECPAS, ASCL1, CFAP91, NR1H3, NWD2, ERICH1, PRELID2, EXOSC6, RBM12B, MIR4258, CYB5R1, EEF1AKMT3, SGSM3, NCKIPSD, NUGGC, RBFOX3, MIR4703, BNC1, HCRTR2, HSPB1, MGAT5, RTP4, FABP5P3, RNF157,
PBX2, LENEP, PGK1, BRWD1-AS1, C2CD5, ETFB, LOC100126784, DCAF12, TAFA1, DHRS3, SETBP1, EPHB3, LOC729506, LMNB1, LRRC59, RIMOC1, MIDN, CDKN2B, RPAP3, CNR1, ANGEL2, PPM1K, SARAF, NTN4, ISG20L2,
RSAD1, ARHGEF1, DFFA, SFRP4, CHMP2A, NDUFAF1, COQ3, MED22, BCL2L12, MIR1238, GMEB1, ACO1, MAP3K2, ASB9, FBXO33, GCN1, SACK1C, BICDL1, CNIH1, GCNT3, H3C8, RABEP2, LIPE, B3GALNT2, PA2G4P4,
CPD, ARL15, PDCL3, LOC100133286, APBA1, INSR, GOLPH3L, DOK2, GPRC5A, NUDT2, PSEN1, NOP14-AS1, PILRA, MIR1469, PCNX3, IKBIP, EIF4G2, KCTD3, H2AC17, CUX1, DEFA10P, CCDC110, ICAM5, SAMD4B, ATP8A1,
DDN, ADAMTSL4, RBM15B, FBXO9, ERMARD, SLAMF7, ALDH18A1, LOC90246, DACT2, CAVIN2, MEMO1, GAS2L1, PCK1, NRP2, GGACT, MIR647, DUSP8, MELTF, CWC27, GNG5, FAM8A1, BRD9, MIR449C, DTX3, ARHGAP6,
MCCC2, SERPINE1, AHNAK2, ITGAL, AHSG, PIN1, DENND1B, DRC8, SPOUT1, RBM47, E2F4, NEK10, MCM3AP, COMMD7, KLF7, MIR550B1, MTMR6, CDK2AP1, CHGB, ATE1, PSMD9, MYO15B, METTL21A, AP3D1, CNPY3,
CTTN, ATP6V1E2, CPEB2, GOLGA2, LRRC75A, SIGLEC14, AMMECR1L, CAT, CCDC142, ARSB, EPS8, CCZ1B, PCGF2, CBX3, MPHOSPH10, SEPTIN7, HRK, RENBP, RAB40C, H1-10-AS1, CEP152, RER1, FERMT3, HTR1D, APLP1,
RPS27L, ARRDC3, EHD3, MALAT1, FLJ36777, FUBP1, PPM1F, TENT5B, DCAF7, SETD3, EEF1D, CBX1, MIR4658, SF3B4, MANEA, CHUK, L1TD1, FLNC, HSBP1L1, PTCH1, BTRC, MTERF1, MIR4273, CENPL, CAST,
NECTIN3, PARP11, IGSF9, PI4KA, DEGS1, ANKRD54, DNAJC14, C1orf220, BNIP5, CITED2, COBL, FANCG, ACLY, PSMB4, CCDC120, DYNLT1, NUFIP1, CAMK1D, GPSM1, EYA4, PLEKHO1, RPS27, SFXN2, KLHL11, MIR191,
POLR2J3, LRSAM1, LAMA1, C4orf33, PCDHA9, LSM6, AKAP11, APOLD1, BAG1, MKRN3, C19orf53, CASP10, NFXL1, DCK, IKZF2, OTUD4, RAD23A, SH3RF1, MSN, RND2, KCTD8, COL14A1, CALCOCO1, HDAC4, PNCK,
INTS15, PTX3, MIR148A, CDKL5, ADPRM, MIR3908, MINK1, SCFD1, MRPS25, DUSP4, KSR2, FCGRT, LRP6, NIPBL, LOC100289495, RIN1, LMBR1L, MIR196A1, PLEC, PDGFB, GIMAP7, CTPS2, LOC286367, DHX35, EPS8L2,
SELENOO, SIL1, GRPEL2, DNAAF5, MMP23B, BMP2K, CRTC1, LTV1, PNPT1, DANCR, PKN1, PLEKHM2, CADM4, CYLD, CHTOP, OTUB1, PPP1R3C, LRIF1, DPY19L2P2, CYSTM1, DCTN1, ATP5MF-PTCD1, DDX46, GNMT, HNF1A-AS1,
BDKRB1, MIR1324, GPR143, KLHDC4, CENPT, DNAJC8, EBNA1BP2, SF1, HOXB5, KIFC1, SPRING1, ENTPD6, CYP1B1, PDCD4, SAAL1, MVP, ANAPC10, HYCC2, INPPL1, PACS2, PIR, MSH2, ABCB7, PCSK4, SEMA5A,
LINC00239, OFD1, DPP9, POLE4, ARHGEF11, SENP6, CARD6, PRORP, CLPB, CISD1, GABARAPL2, ITPK1, MSH3, LRMDA, DNAJC5B, ADCK5, ARHGEF16, FBXO25, MIR194-1, ERI2, PLCG2, HELZ2, HDAC6, FLOT1, EIF1,
SCNN1G, IDI1, CA2, HDAC10, HOXB2, KRABD3, DUSP11, ITLN2, EXOSC10, EEF1B2, BTC, PEX11G, MIR145, MTX1, CDK1, ATF4, RNF125, PHLDA1, MIR641, PLCL2, NUP155, S100A3, MYLK, ADGRG3, MTERF3,
C9orf43, EIF3H, LAMB3, PFDN4, SHISA2, MVB12A, KIF27, ARVCF, CHST2, RNF145, PHTF1, ITGA4, AGPAT4, KCTD9, C14orf39, KCNK12, MIR20A, DUS3L, FER1L6-AS1, DSEL, NUBPL, COX15, NUTF2, KLHL18, SIX5,
EMX2, MYORG, EIF2B5, MGC72080, CDX1, CARF, COQ8A, ORC4, LOC653486, GABPB1, CEP70, FBXL2, MRPL3, MCL1, APOB, DRC12, PPM1A, CRIM1, ACHE, OBP2A, RP9, NUP50, PIK3IP1, NPDC1, MIR106B,
BCAT1, RUFY1, CAMK1, OGG1, CCDC69, CENPO, ING1, HOXD1, CRELD2, P2RX5, GNB2, LOC100270804, ING3, C12orf60, S1PR4, CDNF, MBD3, RNU6ATAC, PXN, CCDC191, CBFA2T3, C9orf78, FBXO11, GPM6B, MIR4292,
ANKHD1, ARSK, LRATD2, HPS5, DAZAP1, FOXJ3, H2BC10, QSOX2, ANGPTL2, GPR6, LINC03042, AHSA1, INF2, HYMAI, CAVIN3, DHRS7C, MRAS, H1-0, S100PBP, GALR1, MAGI3, RCBTB2, RILPL1, OGA, CDC73,
FBXL18, PKN3, LIF, ARHGAP1, CEP19, PBDC1, KRTAP17-1, CYB5B, NDUFAF8, ATF6, LRRIQ1, KLRF2, MRPS30, AKAP1, IKZF4, CCDC102B, AIMP2, GLB1L3, PAK4, POLR3K, NFATC2, ACTR3, PXDC1, JMJD4, RUNDC1,
SELENOI, HIF1A-AS2, ARL9, BTNL10P, FLT3, NRGN, LINC02381, DPY19L2P4, RALYL, CACYBP, EFCAB8, KCNK6, CAMSAP2, RADX, GIPC2, MAF, NMRAL2P, CETN2, C6orf52, CD83, KPNA6, ERCC4, EXOC7, MED30, KRTAP12-4,
LOC100129046, PIGA, CNDP1, FPGS, AEBP2, FBRSL1, BASP1, NFATC4, GNS, ENSA, PPP1R3G, BCL3, CALM2, RFK, NTRK1, CDX4, DDX19B, EIF5, FBXO22, ASTE1, PRPF6, DEAF1, RBL2, FRAT2, SACK1A,
DXO, MIR762, CBLC, CSHL1, RADIL, GBA1LP, PROCR, ARMCX5, ADAMTS15, MZT2B, PIGP, H2AZ2, DENND2D, RNFT2, SLAIN2, COL8A2, EFCAB11, KCTD5, CD8A, MIR1322, C1orf56, CDKN1B, ALS2CL, DNLZ, CNOT1,
NOP10, PBK, CTXN1, CTHRC1, PCBP4, MIR320B1, HINT2, NDST1, CSGALNACT2, SIX2, GPR137C, FZR1, MARCHF8, CBX8, EDC4, ACTL6A, DCHS2, DECR2, B3GNT4, EYA3, SEPTIN11, PLCL1, MIR130B, MAL2, CCDC15,
CSMD3, MIR3651, DDX56, CIDEC, FBXO39, GTF3C2, PITX3, KIF24, ABRACL, SHQ1, PMFBP1, MIR623, POLR2D, BIRC3, LINC02872, FABP5, RPP14, BABAM1, JAG1, GTF2IRD2B, PNISR, MX2, AXIN1, MCTS2, PER2,
ARL8B, RBM27, GLIS1, BRINP1, PKP1, CD164, MIR636, DONSON, ANGPTL8, B3GALT5, NDUFB10, GDF11, EDN2, SGCA, MLPH, NSD1, SCAMP3, ANKRD50, CKAP5, LOC284023, ANKRD11, ATG4D, LMBRD2, ADRA1D, STUM,
RBM4, CHRM4, CSNK2A1, CCDC86, PALM2AKAP2, NDUFS3, BLMH, ACYP2, TMEM272, M6PR, ETV4, HNRNPUL1, MASTL, BLOC1S1, MPG, ATG14, CPOX, CERT1, FRAT1, SCARB2, ABCB10, LAD1, FADD, MNDA, CFL1,
MPO, ENPP2, ADAM19, FAM219B, CDC42, AIG1, EEF1E1-BLOC1S5, CBX5, MIOX, ADAM10, PDCD5, SETD9, EDN1, NPFF, EMC9, C3orf80, MYNN, ACADM, LEO1, CDKN2A, CFAP97D1, PNRC1, MEI1, OPA1, MRPL27,
FGF20, NUP43, NUCKS1, PSMA7, HELZ, RPL37A, CFAP100, CYP27A1, PHYHIP, KRT80, NEK4, FAM117A, MIR4531, PEAK1, LPIN3, IQGAP2, KLHL30, NKRF, COX19, MRPL42, CD22, APBB2, MIR1260B, PIBF1, CMC2,
HPCAL1, SARS2, CBLN3, RELL2, MTA3, SAR1B, RASA1, BNIP3, KCNG3, GRIK4, FBXW11, CALM1, NIPAL2, RGCC, ESF1, ERVMER34-1, SIKE1, HAND1, NOTUM, C2CD4A, RNF146, FGF8, MIR484, KCNJ10, CLIC3,
CD2AP, PDP2, ASB8, IFT57, C6orf132, MRPS28, ARFIP2, ATP6V0A2, CHMP2B, PLPPR4, ARMCX4, FH, FUNDC1, ATG10, FANCE, BAG5, MMP15, KCNQ1OT1, HEXA, CDC14B, OTUD5, ADAT3, LRP11, CENPA, DEF6,
NOTO, METAP1, BMP4, PPP1R9B, RBM25, C1orf185, DIAPH3, MIR4530, MSRA, PDF, PVT1, HOXA11-AS, CLCN2, MAN1C1, PTPRU, BPTF, PDZD8, APOA2, ALKBH8, INCENP, RAB36, CASTOR3P, CYBRD1, IER5L, DGCR6,
NEDD8-MDP1, CLUHP3, GPR153, PRRC1, PUS10, COX16, DBF4B, EIF2AK4, CPEB4, PYCARD, LOC100506746, ICE2, RFC3, FADS3, NEU3, DPF3, H3C12, MTMR14, ARK2C, IQGAP1, PEX6, HCFC2, FKBP1B, EVA1C, MYOM1,
LRP2, RWDD2A, LRGUK, ACOX3, ATG9B, BET1, G3BP2, CTDSP2, AGBL2, MYL5, PCP4, ESCO2, AP3B2, ARIH2OS, MIR3618, DNMT3L, PAX6-AS1, CDC42EP4, PNPLA4, EEF1E1, HYPK, RNF2, ABCC3, MAP3K7, KCNA3,
MEGF10, PMF1, CPA4, BTG2, ARHGAP27, B4GALNT2, CLDN1, HOTAIR, BHLHE40, NTSR2, PRXL2B, RECQL, NTN3, ATF7IP2, MIR3658, RNF24, PDCD7, MIR4493, CAMTA2, ITPR1, GDF2, C11orf87, ACAD9, METTL9, MRPS33,
ELP3, GLIPR1, H3C2, PPP1CA, LGR6, PRNP, DKKL1, GLYCAM1, CGGBP1, DNM3, KCNK7, MINPP1, POFUT4, SHB, SEC31A, MEIS2, PM20D2, BUD31, HIPK2, SARDH, MNS1, FAF2, PAQR4, BBIP1, BRINP2,
MIR100HG, LARP1, SLC16A5, KAT5, SHPRH, BDH1, FCGR2A, RSPH3, SLC12A3, APEH, SHMT2, PRDM5, PCYT1A, OPTN, PLK2, C5orf22, AOC3, MIR3158-1, RNF126, CLN6, PSMA4, MIR3913-1, FAM86FP, SEC61A2, PRR13,
GRIPAP1, MRTO4, AQP11, CD1B, FARSA, C19orf33, NOA1, LOC727710, IL4I1, PHYKPL, PTCD2, RPS7P5, DENR, RGMB, ANGPTL5, OXA1L, H2BC15, PRSS22, GPT2, DEMA1, MIR425, IFNLR1, RASL11A, FAM156A, IGSF9B,
CST5, ADRB3, ESRP1, TOGARAM1, PPP1R14A, HS3ST3A1, RPL13A, DYRK1B, GAB3, MRPL24, MAP3K5, GBF1, BTF3L4, BLM, GPC5, ATRN, CREG1, MYBL1, RAD1, LOC100499489, MMP16, ASGR1, EPHA4, GAD2, MADD,
CXCR4, NOL10, MALL, DENND5B, SDF2L1, C2CD3, GRB10, ITGB1BP1, LMO1, MMS19, ORMDL3, CORO7-PAM16, AP4S1, AP3M1, GK, CEBPD, H2BC5, PAWR, RPRD1A, CDCA8, C8orf48, DKFZP434A062, EBPL, CS, NRARP,
CXCL3, RPL3, FAM24B-CUZD1, LOC100131289, ENGASE, TCIM, PMM1, HAL, LUZP1, PLCD3, GPX8, PIK3R3, FAM120B, DRAXIN, DNTTIP2, RNF166, SEC16A, GPR65, LINC01558, GNL1, ACVR2A, PSMC3IP, NT5M, MED13, DHRS4-AS1,
MTAP, ILKAP, GNPNAT1, DENND10P1, LGALS1, DOK4, OSBPL3, HNRNPA3, SIK1, ARHGEF37, DDI2, CCDC171, DZANK1, PHC3, CD164L2, NDUFC2-KCTD14, JAML, NASP, GTPBP1, SCRN1, MDP1, ADSS2, PRCC, PUS3, SIVA1,
CARNMT1, MDH1, PCGF3, ATP2A2, ANO9, MEIG1, DNAH3, SF3A1, NINJ1, C4orf17, DTX4, PAQR3, NTRK2, PSMB3, DEK, ANGPT1, IFI27L1, ACBD4, MYOC, KCTD15, MTNAP1, RBP4, PIGC, FRA10AC1, ARNT,
LIAS, ELK4, GSKIP, SFT2D3, NIBAN3, LAPTM4B, MT1B, HOXC10, BANK1, LOC100130992, VPS35L, SKIL, CKAP2L, HOXC12, ADGRE1, COL23A1, RAP2A, LETMD1, KARS1, LOC100131655, LEPR, CASP6, RPA3, EHMT1, FHOD1,
GJA10, LOC100506368, MAD2L1, KDELR3, DVL3, CLN8, NAT16, HOXC11, MIR124-2, ELP1, PCDH12, NDUFV3, RAI2, GPRC5C, ANKRD49, MYL12A, ACSL5, RPS3, LIN7A, CTR9, AFDN-DT, EIF3J, CDK19, PPM1B, ING2,
CASP8, CCAR1, PALMD, ADNP2, JUP, MPZL3, PSENEN, ARHGAP25, CCDC25, INTS10, ATCAY, BIN3, NKAPP1, GATC, PNPLA5, IGFBP2, MTMR10, ATL1, C3, ANXA7, IL10, OAZ1, AOPEP, MIR4467, HSPA12A,
FLYWCH1, SELPLG, ADGRF2P, PNRC2, H1-4, MTG1, NCR3LG1, HOXB4, GTF2IRD1, KLK13, RABGEF1, CDC123, CREB3, EPC1, ARHGEF3, ORC2, MAML3, GJD2, MIR26A2, MIR4763, EBF1, ERAP2, NLRP10, CERS5, BAG4,
NDUFB9, PRC1, ANKRD63, CMAS, PDZK1IP1, AANAT, PRPF3, DNAL4, PKD1, PAM, CD274, AMD1P2, DDHD1, PNPLA2, RPL10, DEPP1, SDHAF1, SERPINA5, COX17, GGT1, LRRC56, CBR1, C3orf70, OTULINL, DYNC1LI2,
HLA-H, AURKAIP1, DUT, N4BP3, ANGPTL6, AGPAT3, DNA2, MIR30E, GABPB1-IT1, APOM, ANKMY1, CRYL1, NICN1, GTSF1L, FBXO30, DIAPH1, LMNA, PRIM2, GPR176, CRACR2A, MIR92B, LIMS1, ARL13B, LOC100506023, DECR1,
GPAT3, MOB3A, PANK3, CIC, ALG2, ESD, CPXM2, SCAND1, MAN1B1, SERPIND1, PGLS, NIN, CATIP, C20orf144, DSCC1, ACADL, TOP6BL, MIR3614, KMT2E, CABLES2, DNAJC24, FLNB, PLEKHF2, ARHGAP30, SF3B2,
LYRM2, KAT8, KLHL41, ABCA2, NCOA2, MIR1291, ATAD2, MST1P2, QSER1, SAMD8, DNAJC7, BORA, RHOBTB3, ADAD1, PRCD, LTAP1, PPM1J, CFL2, FOSL2, COP1, RPP38-DT, DDX5, LINC00473, PAFAH1B3, RFESD,
LARP7, OTUD7B, FANCA, FBXL22, GFM1, FKBP10, PPM1N, PLXNB1, NAXE, CIMAP2, OSBPL10, DNAJC12, HPCAL4, RFWD3, BAHD1, BHLHE22, CLRN2, CRISPLD1, DICER1-AS1, PWP2, H4C4, AIP, DUSP18, SEMA5B, IPO9,
ADIRF, FMR1, MIR4659A, HSP90AB1, MIR219A2, NDUFB11, WASHC5, BTF3, RNF25, LLGL2, BRMS1L, NT5E, AGXT, PAK1IP1, HAR1B, HSPH1, NETO2, CBX3P2, PPP1R26, KLF5, LOC283335, PDE4A, MAK, AP1G2, KRTAP10-7,
BRWD1, PIP4K2C, LZTR1, RBAK-RBAKDN, MAST3, EN1, COG7, ACTL7A, KIF13A, SERF2, ITGA6, BARX2, AAAS, FAM131B, RPS6, CLDN12, GRPEL1, GLMP, SLC12A6, KCNN2, RGS9BP, FLJ40194, ITPKA, KDM3B, KIF1A,
LUC7L2, F7, ADK, HSD11B2, METTL8, FBXO34, CADM2, POPDC2, ASNS, PLEKHG2, H3P6, COG3, KCNN1, RTL6, C20orf204, CYP8B1, CHMP4C, POFUT3, MGRN1, B9D1, NRAS, PBLD, CEBPE, GPD2, RNF32-DT,
OGFRL1, LNP1, BCL7A, LINC00336, NDUFA9, CREB3L4, METTL15, PCDHGC3, HMGB2, KLHL40, IDH3B, MARVELD1, C1QC, EN2, LAMC1, CRPPA, DNAI2, LNPEP, OGFOD3, ADGRG6, CAPN2, GATAD2B, RAB19, BBS10, RTN4RL2,
DYNC2LI1, SEMA4G, PALB2, MIR4687, SMIM45, MIR4781, PTDSS1, TMEM132E-DT, PSMD13, ABCC4, PRSS41, PHF24, NBEAL2, MEGF8, IFI35, C12orf56, EPHX3, CCR10, BORCS8, CRYAA, CHD4, RNF6, ITGB8, NUDT17, PTPN18,
GBP7, PLXDC1, NPEPPS, MIR3960, KIF9, RC3H1, KDM5A, MED23, GOLGA5, ACY1, GET3, ARHGEF40, MIR301B, ATP8B3, PDE1B, ARMH3, CHCHD1, RNF26, NCK2, PRR18, MOSPD2, GADD45GIP1, RCC1, VPS50, PPDPF,
DOC2GP, CD300A, MIR4733, CNKSR3, MIR3660, PDZK1, DELE1, JAKMIP3, INSC, FA2H, COPG2, ADAMTS9-AS2, CCDC83, PARP6, GTPBP3, EEF2, CACNA2D1, FLVCR1-DT, LY75, ITGAV, HDAC8, EXOSC7, SCAF11, GRWD1, MRPS31,
PCYOX1, KIFBP, NVL, PIGS, CPT2, MAK16, CACNA1F, LIPG, GGA1, DYNC1LI1, MIR4479, MIR449A, RPS9, P4HTM, MRPS22, FRG1, ACSS1, MRPL32, YWHAH-AS1, RNF19B, MED31, REST, POLR2G, PDCD6, CPS1,
RARS2, DAB2IP, KCNA5, RPL18, EXOC6, CA5B, MIR3155A, CFAP69, SGPL1, MARK2, CCT5, ABCA15P, ORC5, CRNDE, OR10J1, MGAT2, FCHO2, FAM162B, RBM4B, MOCS2, INTS9, B3GNT1, NPL, B3GNT2, HSPE1-MOB4,
PCBP2, CTU2, B3GAT3, PTPN23, JDP2, CFAP61, MIR152, RAB18, FBXO27, RPL39, HDAC5, ABTB1, PDE10A, SCAF4, ABCA8, LMAN2L, RPL39L, PLEKHH2, LOC285847, CDK12, STMP1, NUP42, GGA2, AQP5, ADCY6,
LRRC34, AREL1, FSIP2, OCIAD2, GEMIN2, MTRFR, PHF21A, REG1CP, PHF5A, ALKBH2, GJB6, MICU2, CNRIP1, ABL1, PMEL, GSTM2, DCAF17, EEF1DP3, NHLRC1, COL7A1, LIPT2, NUP210, NAPRT, RWDD3, ATP1B3,
EIF2S2, KIF13B, HNRNPA0, LANCL1, BTBD9, IDI2-AS1, PSTK, PTH2R, ELAVL1, KIF21A, HTR3A, GNG12, SACM1L, ENTPD5, EBAG9, ADM5, DNMT1, GPC2, POLD2, AGXT2, MTA2, DDIT4, TEDC1, FNIP1, FAM43A,
CAHM, MIR7-3, EDEM1, MTHFD2L, MAP1LC3B, LTBP1, NACA, METTL14, CAAP1, MIR4672, CCDC159, MAFG-AS1, HR, CKLF-CMTM1, KIAA0319, F2RL1, EMX1, NEMF, CCNYL1, DNAH11, MRPL44, ARHGAP31, RNF144B, LDHA, NIP7,
MISP, GEMIN8, POLR3A, PLD1, CCDC68, ANKZF1, HBQ1, NFYB, MIR124-3, ABCB9, KLC2, PACRGL, CDC42EP5, PRKN, PKD2L2, ALKAL1, FAM133B, APOC4-APOC2, ASPNAT, KMO, PRMT9, ESCO1, PRICKLE3, DGKD, RAB3GAP2,
RPL36AL, CHRM1, CCN2, HOMER2, DSP, PGC, PTGES2, ANLN, DTYMK, CYP26A1, CLUH, SERP1, CEP170, GALC, FMN1, C12orf42, PEX1, PSD, NBPF1, MBD1, PTPRK, ANXA4, KHDC4, FBXO16, CREBZF,
PDCD11, CFLAR, HINFP, GLI1, AP3S2, RTL8A, RABGGTA, FBXW2, C6orf89, HRH3, CCL16, DHDDS, COL19A1, EGLN3, ARSA, PIGY, MIR3652, RPS12, ALKBH5, FPGT-TNNI3K, CDK7, MAGEF1, CSF2RB, CAPN10, IRX4,
HSDL2, ABTB3, ANKRD34C, REL, BRK1, LRRC46, PC, SAMD12-AS1, CBL, RGL1, RAI14, C19orf73, CAPN1, NR3C1, CALD1, FAM120C, CAPNS1, DOCK11, FERRY3, CLASRP, HOGA1, HEPN1, RTEL1-TNFRSF6B, KCTD6, EBP,
DHX36, LOC100507373, CHM, ALDH3B1, OMG, GPR3, CHCHD10, EPGN, GRID1, NEURL2, NAA20, ALDH3A2, MCM6, DDX54, VIRMA, CNP, ENAH, AGMAT, SET, H2BC3, SFRP2, COPS7A, BATF, FAM86HP, EIF4E2,
ARMCX3, HGSNAT, C14orf93, RPL15, DPP3, CARM1, ASH2L, ARL14EP, VSIR, MIR4715, OR2T1, MFAP3, GPHN, MIR30A, EPHA3, H2AC12, MIR2116, ERAP1, PDCD10, CHRNA9, NUMA1, PHLDB2, RPL9, MIR3187, CD109,
CHCHD7, NDUFA10, GTF2F2, MIDEAS, BRD2, ESAM, MRPS23, IRF1, MOB3C, NFATC3, FN3K, GOLGA7B, PFKL, CIAO2A, HPS1, CFAP184, EXOC1, PCK2, CSDC2, ANGEL1, NOC3L, MID2, IPO4, DOCK1, KRT19,
LOC286059, MARVELD3, FNDC3A, JAK1, MIR193A, PGPEP1, BCL2A1, INAFM1, CEP55, NUCLEOLIN, PSME1, CDC7, ADRA2A, RAB11FIP4, MMP25, LPAR2, CLDN7, PMPCA, C2CD4B, BSN-DT, ADH5, DMRTA1, KBTBD2, LIN52, SDHAF3,
FAM222B, DGKA, CLCN7, MNAT1, ERLIN2, S100A14, LOC100506585, RPL24, LOC441242, RSBN1, PLCXD2, F2RL3, KDM7A, MAB21L2, PFN1, NOL4, RIIAD1, ELOVL3, LYRM7, MAGI1, ATP5F1D, ASTN2, LOC730159, MIB2, GCSH,
MIR92A1, RUMY1, MIR141, CLEC17A, RND3, IRAK2, NSUN2, PCSK5, COL12A1, PRSS50, PAX7, MICOS10-NBL1, NCR2, MIR142, DHRS4L1, IGF2R, LZIC, CHIC2, DHCR7, RIOX1, LNX1, ADGRE2, PFDN2, PARVA, FOXB2,
LTBP2, C2CD2L, CHL1, B4GALT4, BRCC3, MYH7B, ADO, PLOD3, MRPS7, CEP44, ACAD11, MDH1B, PPCDC, FKTN, CENPP, CPT1C, ACACA, APBA3, NRTN, LRRFIP2, LINC01621, COL4A6, RDX, MIR1539, MAP7,
NAP1L4, GIPC1, PFDN5, NXPH2, FAF1, PPP1R15A, CSPG5, ATP5PD, MIR3158-2, GHRLOS, AKAP10, RPL29, PDK2, PCMTD1, SH3TC2, SGO2, RAB5A, FKBP9, ASB2, BCAM, MIR4281, RPL8, AFTPH, APBB3, AKAP19,
ANKH, EID1, PURB, ANKRD6, LOC644961, C19orf25, BTN2A1, SCO1, MIR4633, DNAJC17, PABIR1, KLHL15, PPIB, PTPRE, LYG2, CLIC4, CEP290, C5orf34, GM2A, SEC11C, ATAD2B, EWSR1, MSI2, L3MBTL1, NCBP2,
DIS3L2, PPL, C1QTNF6, POLH, MDC1, CYBC1, MSC, POLR3F, GANC, CCDC177, KLRC2, FHIP2A, MACF1, NADK2, LPCAT3, POLR3GL, DPY19L3, NIPSNAP3B, ITGB5, MAP4K2, OTOAP1, CASC2, MIR1206, OR1G1, MIR548H2,
PAXIP1, SERPINA10, RUVBL1, ABCF2, BCL2L2, MIR3649, PSMC4, HIRIP3, SDE2, NUDT18, RRP12, PSMB5, HES6, MANEAL, CENPN, PUM1, MAPK11, LOC100505716, MBNL3, HOXC5, MCM2, FARS2, PPP2R3B, RNF182, MAN2C1,
C17orf107, DNAAF11, SH2B1, SIAH2, HOXB1, CGRRF1, LYSMD3, GID8, LOC100268168, LOC339807, GTF2H5, MYOCD, MECP2, ATP6V0B, MYPOP, METTL1, NFIA, OGDH, L3MBTL2, KCNB2, NPHP4, ARRDC1-AS1, ITFG1, FBXO41, MISO1,
BHLHE41, MIR4323, MRPS6, LYRM9, RBP1, NRIP3, MESP1, MSANTD4, MIR4665, RHEBL1, SCYL2, GSTM1, LIN28A, LRRC38, PMPCB, EFCAB14, ACSM5, CDC26, ATP2B4, GLUD1, GPR180, PTPRVP, CCDC38, MBLAC1, FAXDC2,
CIRSR, NRG2, AMDHD2, EPB41L2, EHHADH, NCF4, OLR1, AGO3, ASPH, CYFIP2, PLD3, CRYBB2P1, GPN3, APC, CD52, HPD, CPVL, COG6, CFAP73, DACT1, IGFLR1, GMEB2, HCG25, PRAF2, NUMBL,
LOC100288069, NEDD8, HACD1, HLA-DQA1, SH2D3A, CRP, ACVR2B, RAE1, CCNA1, MIR3199-1, LOC729970, MTMR11, MRPL28, CLHC1, POLR2J4, EIF4E, CNOT3, CD248, GTPBP8, SDR16C5, ANKRD2, CUTC, FKBP2, P4HB, KMT2C,
ARHGDIB, CCDC183, PPRC1, CHIC1, HNRNPA2B1, COA5, PACSIN2, NPTN, HES4, LDLRAD3, HYAL1, LARGE2, MDGA2, CNOT6, FZD3, RHCG, SAP30L, ATXN2L, RABIF, CCDC121, ADGRF3, PLAGL1, METRN, CDC37L1, CREBL2,
MRPL23, FEN1, CCDC80, KIAA0319L, MBD2, PITPNA, ERGIC1, NECAP1, MIR4505, PLAAT2, DIP2C-AS1, FAM120AOS, MX1, MRPS18B, LINC00112, ATG5, PLA1A, CDK9, DCLRE1A, LOC257396, SH3RF3, MTRNR2L3, ERAL1, APOO, SHC3,
NUP93, DUSP6, IRS4, MCFD2, ARL4D, RACGAP1, F10, MAPK1, DDX42, LRRC32, ATPSCKMT, LPL, RBFOX1, FN1, KLLN, ITGA3, IL20RA, MIR3917, FOXD2, PLPP5, ANAPC16, LOC100506178, F2, HEATR5B, MFSD2A,
MAN2A2, MCM3, PYCR3, DAZAP2, NECAP2, DRD5, PMS1, RGS7BP, GRB2, ACCSL, GDF3, ATXN7L1, PPP1R12C, PPEF1, DNAJC11, PNP, MIR215, EXOC4, SACK1E, MIR759, FKBP11, ANGPTL4, INTS6, MIR4787, C9orf50,
COPS6, COPS5, COQ9, SLAMF8, ELL, ERGIC3, LDHAL6A, SERINC4, AS3MT, GMFG, PRPH, ACOT2, DKK3, CIBAR1, GPR55, ALLC, LOC728739, MIR3064, ECHDC3, RUMY4, MIR4714, CAMK2D, LY96, MIR155HG, FKBP1A,
GALNT5, ARHGAP11B, MDH2, BOC, DENND6B, HSF2BP, CHST11, SBDSP1, GANAB, CEP95, ABHD18, SIM2, PHF20, FBXL5, ACE, COPS4, FRZB, FANCM, NHLRC2, MBOAT2, PPFIBP1, ECI1, BCAR1, MIR4756, PEX12,
KIR3DX1, GAS2L3, EZR, RAB5C, C11orf71, ABCF1, GIN1, NF1, ALDH1L2, PXK, DMXL1, LOC100506314, MIR324, RPF2, CRYM, LCN2, CORO7, HLA-A, ANKRD55, C2CD2, SERINC5, IL1RAP, CCDC97, DPY19L4, ITGAX,
COQ6, RBMX2, KIF12, HOOK3, OR2L1P, ACAP3, BZW2, RAB3A, PVRIG, FIGNL1, PLAAT1, NNMT, BAZ2A, OR1A1, BAP1, INPP5E, MED9, REV1, DROSHA, MYEF2, CNIH4, NAALADL1, AMN, PLCB4, MIR545,
SEMA4F, NIPSNAP3A, MAFG, CD55, P3H3, ANXA6, CDH6, GSX1, DCBLD2, PHC1, GNB1, CD2BP2, NUCB2, KRIT1, MAP3K14, GCKR, MRPS24, ANXA11, BTBD10, GNRH2, MIIP, MMGT1, GRSF1, HTR1A, MIR550B2,
LOC100287036, CD7, CYP4F12, MT1F, NPY1R, OXLD1, SETD7, FOXO3, GPBAR1, IL2RA, POLR3G, PRICKLE4, E2F1, CEP104, PPIL3, ITLN1, NQO1, APOOL, CEP63, MEIS1, GPR146, DPM1, BTBD3, ATP8B4, MIR942,
NDUFC2, BBOF1, COL6A5, RAD54B, GALR2, MAVS, APPL1, CCNDBP1, LINC00466, DUSP28, BCL6B, ING5, PPARG, MARCHF9, FAM167A, DCLRE1B, ADM, ETV1, ATG4C, LOC63930, PLEKHA3, MTFP1, SAMD12, FLRT3, CPEB1,
CCDC6, BIRC6, CDPF1, MPV17, NUDT12, PROB1, PIP4K2A, GLB1, GINS2, LOC100506136, EMC8, CDC40, GBP6, BLOC1S1-RDH5, FIMP1, HAUS2, GPHA2, GCFC2, ABHD11, MARCHF3, WHRN, KIF22, CIMIP2B, NOBOX, SIN3A,
FAM20B, GAA, PYROXD1, GATM, NID1, MRC2, HNRNPD, C11orf96, NOP58, RPS6KA4, PCF11, NARS1, IGF1R, PP12613, CEP57, HNRNPAB, GIMAP8, PGM3, EXOSC3, KAT2A, PAIP2, OTOR, LOC646903, KMT5A, EHBP1L1,
LOC100506804, ARHGAP5, RUSC1-AS1, CIZ1, DENND3, RAET1E, C1orf210, IL17A, BNIP2, FKBP7, CXCL9, RNF4, FAM218A, IL6, NOCT, PAX9, PAK1, KAT7, MAGEA12, GUSBP11, ACBD6, CSDE1, PTGES, LNX2, FIZ1,
GLRX, PCDHAC1, CASS4, ETV5, H2AC8, KCNJ18, CC2D2B, MIR3936HG, DSC1, KPTN, MKNK1, MIR1250, RNF123, NUDT21, ACOT6, CC2D1A, ABHD10, MIR25, LOC643542, RMND5B, GSPT1, PRP4K, BYSL, HOMEZ, PIK3C3,
CPTP, CCT6A2P, PGAM1, CYP3A43, NT5DC1, OLFML3, RBM34, ARMC3, MIR3191, ENO3, SKI, QPRT, HACD4, KGD4, MKX, LOC100289561, CDK5, MTCP1, ERCC3, LOC643770, CCDC136, LOC100506548, PABPN1, H2AX, PRPS1,
FAU, CCNC, DBI, KANSL1L, MORC2-AS1, FBXO15, LINC00309, ADGRB2, H2AC4, CMTR1, MARCHF4, CD151, PDZD7, ILK, CD226, CES4A, CRYBG1, PPCS, NFKBIB, ICOSLG, GP1BB, GPR61, C14orf119, PPARGC1A, ATP13A2,
LTB, NSRP1, ADAM30, CLOCK, HDC, FLJ33534, NXPE3, MNT, DYNLT3, EP400P1, H3-3B, PDAP1, CLIP1, DAPL1, LHX4, SIRT6, AGGF1, H4C1, DGLUCY, LMBR1, PISD, MRPL41, CASKIN2, RPS7, GSDMD,
HIPK3, P3H4, ATOSA, RAB2A, EPS15, PTGER1, NTHL1, MOB4, FAM204A, SDF4, KBTBD8, NOSIP, GPR108, SIDT1, DDX47, NFKBIE, BOP1, RNU4ATAC, NFU1, PTOV1, HNRNPA1P10, MIR7-3HG, C1orf35, CEACAM3, CKAP2,
CCRL2, ARID2, COQ4, RASGEF1B, SCARNA17, CD37, ADAM3A, NTF3, LINC02693, KBTBD11, MIR3655, MAPK8IP1, EIF3F, FADS2, NQO2, NIBAN1, CMTR2, GALM, ACTMAP, RCOR1, FOXD1, MCUR1, SERPINB9, MAP3K12, GLI4

Link: http://www.ncbi.nlm.nih.gov/gene/7392
